Curated Gene Ontology annotations of one organism
Evidence codes: IMP mutant phenotype; ISS sequence or structural similarity

glycerol metabolic process (biological process, GO:0006071)
- glpK (Glycerol kinase): involved in, ISS

glycerol kinase activity (molecular function, GO:0004370)
- glpK: enables, ISS

cell outer membrane (cellular component, GO:0009279)
- hpnN (Hopanoid transporter HpnN): part of, IMP PMID:21873238

Organism: Rhodopseudomonas palustris TIE-1
